Organism: Homo sapiens
Source: Rat Genome Database disease ontology annotations
Evidence codes: IAGP association of genotype and phenotype

Genes annotated directly (1):
- GLRA2 (glycine receptor alpha 2): IAGP from ClinVar; IAGP from OMIM; IAGP from ClinVar PMID:25741868; 1 more

Disease: syndromic X-linked intellectual disability Pilorge type
A syndromic X-linked intellectual disability characterized by global developmental delay with variably impaired intellectual development, speech delay, and behavioral abnormalities including autism spectrum disorder that has material basis in heterozygous or hemizygous mutation in the GLRA2 gene on chromosome Xp22.
Identifier: DOID:0070422
Synonyms: MRXSP; syndromic X-linked intellectual developmental disorder, Pilorge type
Parent terms: is a syndromic X-linked intellectual disability
